Organism: Escherichia coli K-12
Source: Gene Ontology annotations
Aspect: biological process
Evidence codes: IMP mutant phenotype

Genes annotated directly (1):
- ompA (outer membrane protein A): acts upstream of or within, IMP PMID:367782

GO term: detection of virus
The series of events in which a stimulus from a virus is received and converted into a molecular signal.
Identifier: GO:0009597
Parent terms: is a response to virus
